GO term: potassium ion transmembrane transporter activity
Species: Homo sapiens
Database: Gene Ontology annotations
Description: Enables the transfer of potassium ions (K+) from one side of a membrane to the other.
Identifier: GO:0015079
Synonyms: potassium transporter activity
Parent terms: is a metal ion transmembrane transporter activity
Child terms with annotated genes: potassium channel activity (122); P-type potassium transmembrane transporter activity (8); potassium:sodium symporter activity (3); potassium:chloride symporter activity (9); solute:potassium antiporter activity (21)
Aspect: molecular function
Evidence codes: IEA electronic annotation; ISS sequence or structural similarity

Genes annotated directly (2):
- AQP1 (aquaporin 1 (Colton blood group)): enables, ISS; IEA
- SLC12A2 (solute carrier family 12 member 2): enables, ISS (occurs in astrocyte of the cerebral cortex; occurs in cerebral cortex; part of cellular response to potassium ion)

Further genes annotated to more specific terms (158):
ABCC8, ABCC9, ATP12A, ATP1A1, ATP1A2, ATP1A3, ATP1A4, ATP1B1, ATP4A, ATP4B, CCDC51, CCT8L2, GHITM, GRIK1, GRIK2, GRIK3, GRIK4, GRIK5, HCN1, HCN2, HCN3, HCN4, KCNA1, KCNA10, KCNA2,
KCNA3, KCNA4, KCNA5, KCNA6, KCNA7, KCNAB1, KCNAB2, KCNAB3, KCNB1, KCNB2, KCNC1, KCNC2, KCNC3, KCNC4, KCND1, KCND2, KCND3, KCNE1, KCNE2, KCNE3, KCNE4, KCNE5, KCNF1, KCNG1, KCNG2,
KCNG3, KCNG4, KCNH1, KCNH2, KCNH3, KCNH4, KCNH5, KCNH6, KCNH7, KCNH8, KCNIP2, KCNJ1, KCNJ10, KCNJ11, KCNJ12, KCNJ13, KCNJ14, KCNJ15, KCNJ16, KCNJ18, KCNJ2, KCNJ3, KCNJ4, KCNJ5, KCNJ6,
KCNJ8, KCNJ9, KCNK1, KCNK10, KCNK12, KCNK13, KCNK15, KCNK16, KCNK17, KCNK18, KCNK2, KCNK3, KCNK4, KCNK5, KCNK6, KCNK7, KCNK9, KCNMA1, KCNMB1, KCNMB2, KCNMB3, KCNMB4, KCNN1, KCNN2, KCNN3,
KCNN4, KCNQ1, KCNQ2, KCNQ3, KCNQ4, KCNQ5, KCNS1, KCNS2, KCNS3, KCNT1, KCNT2, KCNU1, KCNV1, KCNV2, LETM1, LRRC26, LRRC38, LRRC52, LRRC55, MCOLN1, MCOLN3, P2RX7, PKD2, PKD2L1, SCN2B,
SLC12A1, SLC12A3, SLC12A4, SLC12A5, SLC12A6, SLC12A7, SLC12A8, SLC12A9, SLC17A6, SLC17A7, SLC24A1, SLC24A2, SLC24A3, SLC24A4, SLC24A5, SLC9A1, SLC9A2, SLC9A3, SLC9A4, SLC9A5, SLC9A6, SLC9A7, SLC9A8, SLC9A9, SLC9C1,
SLC9C2, SLC9D1, SNAP25, TMEM175, TMEM38A, TMEM38B, TMEM43, TRPM5
